Organism: Homo sapiens
Source: DGIdb

Targets (5):
- AR (androgen receptor): DTC
- NFE2L2 (NFE2 like bZIP transcription factor 2): DTC
- PPARD (peroxisome proliferator activated receptor delta): DTC
- RXRA (retinoid X receptor alpha): DTC
- VDR (vitamin D receptor): DTC

Compound: TRIBUTYLTIN-OXIDE
